Organism: Saccharomyces cerevisiae
Source: YeastEnrichr library InterPro Domains 2019
Set type: genes whose proteins contain a domain or belong to a family

Genes (11):
AAT1, AAT2, ALT1, ALT2, ARO8, ARO9, BNA3, HEM1, HIS5, LCB1, LCB2

Set: Aminotransferase, class I/classII
